fibroblast growth factor receptor signaling pathway involved in positive regulation of cell proliferation in bone marrow (GO:0035604)
Homo sapiens, miEAA, GO Annotations indirect mature

microRNAs (4):
- hsa-miR-19b-1-5p
- hsa-miR-186-5p
- hsa-miR-1-3p
- hsa-miR-125b-5p
